Gene list: rna polymerase ii repressing transcription factor binding
Species: Homo sapiens
Database: Harmonizome dataset GO Molecular Function Annotations
Description: Interacting selectively and non-covalently with an RNA polymerase II transcription repressing factor, a protein involved in negative regulation of transcription. (Gene Ontology, GO_0001103)
Link: http://amigo.geneontology.org/amigo/term/GO:0001103
Set type: molecular function
Association: gene-molecular function associations from curated gene annotations
Measurement: association by literature curation

Genes (27):
TTC8 TCF7L2 MIXL1 GATA6 BBS2 BBS4 MTA1 BBS7 GSC BBS1 RBBP8 HDAC1 TCERG1 STAT3 RBPJ BBS10 MTA2 SIN3A BBS5 CHD4 HDAC2 DMAP1 SP1 PPARA GTF2A2
MKKS TBP
